Transcription factor: IRX4 (iroquois homeobox 4)
Species: Homo sapiens
Database: ChEA3 tissue library, all tissues
Content: genes co-expressed with the factor in samples of this tissue

Co-expressed genes (300):
SERPINB5, COL17A1, GJB5, PKP3, PNLIPRP3, SACK1H, KRT17, JAG2, GJB3, JUP, CDH3, LAMA3, LAMC2, KRT14, MMP10, TNS4, GPR87, DSG3, CLCA2, TRIM29, IRF6, KRT6B, SDC1, PERP, SFN,
RP11-235E17.2, LAMB3, KRT75, IGFL3, NECTIN1, KRT5, SYT8, LAD1, DSP, ADGRF4, CPA4, CNOT12, HR, DSC3, FAT2, ANXA8L1, ITGB4, KLK5, RHOD, CEP170B, PKP1, IL20RB, MICALL1, ANXA8, ITGA6,
LSR, ITGB6, RP11-466F5.4, CALML3, S100A14, EPHB3, PTCH1, PTHLH, EPN3, KRT6A, SEMA3F, ADAM15, PPP1R13L, IGSF3, SCRIB, IFFO2, RP11-415I12.2, TP63, CDC42BPG, SERINC2, FERMT1, BCAM, DSC2, CLTB, SLC7A5,
AREG, ELMO3, HSPB1, BNC1, ESRP2, LARGE2, TINAGL1, ALS2CL, SPINT1, GJB2, EPGN, AC010522.1, ABCA12, KRT16, PTPRF, SACK1G, KRT81, C1orf116, RP11-475E11.2, VTI1BP1, NHSL3, GLDCP1, MYL7, CERS3, TMEM63B,
FGFBP1, CLUH, PTGFRN, TBX20, HOXC13, MMP15, NOTCH3, EPPK1, CAPN1, SLC27A4, GIPC1, NFE2L1, DDR1, EVPL, TACSTD2, CDH1, IRS1, USP17L2, MYL4, FZD9, ARTN, EPS8L2, MAP3K6, RARG, S100A2,
EIF4G1, BCL9L, SREBF1, KCTD11, PROM2, WIZ, HAS3, LYPD3, LAMA5, CELSR1, PLCH2, HACD2, SLC52A2, NKX2-5, GPC1, FZD6, CWH43, PLXNA1, SLC27A6, MDFI, ATP2A2, GRHL2, AKT1, SACK1B, ST14,
CCDC8, SNRPCP3, PKP2, COL7A1, EEF1A2, E2F3P2, SLC6A11, HSPB7, MYH6, ITPR3, CELSR2, DAG1, SLC7A1, SLC3A2, GAS2L1, PRAC1, CDC42EP1, SPTBN5, DCBLD1, PLEKHN1, DSG2, ITGA3, TENM2, SSH3, PLXNB2,
ZNF750, WWC1, FLNB, ERF, ESRP1, KRT16P3, KRT17P2, SLC9A1, CYB561, CRYBG2, MYO1B, CASZ1, PIEZO1, TMEM132A, CBLC, MYBPC3, ENTPD2, SMYD1, B4GALNT3, POPDC2, GRHL3, AC026271.5, RAET1G, GJA3, ARHGEF5,
FBXL6, PRSS42P, ZDHHC5, MYL3, PLN, EPHB4, GJB4, SMARCD2, SLC35F3, S100A16, TANC1, RIPK4, ARSI, KIF1C, CAMSAP3, LGALS7, GALNT3, COL4A5, MYO1C, ALOXE3, ZNF598, CHPF, PLEC, TRAF4, SP6,
ITPKC, PTPRK, PPL, SMTN, TGM1, JAG1, MSLN, FKBP4, KLF5, PFKP, RPS6KA4, DOK7, UPF1, RP3-469D22.1, KIAA1671, IQANK1, TFCP2L1, PRSS44P, GTF3C1, SOX15, KREMEN2, CLDN1, F3, DUSP7, KANK4,
ARHGEF34P, FHOD3, AHNAK2, SLC2A4RG, SEC61A1, FOXP4, NACC1, SHC1, CCDC85C, CD109, RTKN, PHRF1, TENT5B, FGFRL1, B4GALNT4, TRAF7, RP11-213G2.1, DAB2IP, RAD23B, TBC1D9B, RAB25, CDC42BPB, PCNX3, NEBL, UNC45B,
PYGB, SEMA3C, CPSF1, SRMS, SEC16A, CSNK1E, FOLH1, ESRRA, BTG3, A4GALT, MFN2, RAI1, CA12, ACTN4, SCAF1, SEC14L2, ARHGEF16, PHLDA3, HSPH1, AP3D1, AGRN, DSG4, ARHGAP39, C22orf23, ANKRD20A11P
